# SEMA6C

Organism: Homo sapiens
Source: miEAA, NPInter mature

microRNAs (10):
- hsa-miR-449b-3p
- hsa-miR-96-5p
- hsa-miR-34a-3p
- hsa-miR-1271-3p
- hsa-miR-22-3p
- hsa-miR-212-5p
- hsa-miR-136-3p
- hsa-miR-182-3p
- hsa-miR-34c-5p
- hsa-miR-449a
